endocytic vesicle
Dictyostelium discoideum, Gene Ontology annotations

A membrane-bounded intracellular vesicle formed by invagination of the plasma membrane around an extracellular substance. Endocytic vesicles fuse with early endosomes to deliver the cargo for further sorting.

Identifier: GO:0030139
Synonyms: endocytotic transport vesicle; endocytotic vesicle
Parent terms: is a cytoplasmic vesicle
Child terms with annotated genes: endocytic vesicle membrane (49); post-lysosomal vacuole (5); clathrin-coated endocytic vesicle (7); phagocytic vesicle (379)
Aspect: cellular component
Further genes annotated only to more specific terms: 364
Evidence codes: IBA biological aspect of ancestor; IDA direct assay; IEA electronic annotation

Genes annotated directly (31):
- vatM (vacuolar ATPase transmembrane subunit): located in, IDA PMID:7593293
- vatE (vacuolar H+-ATPase E subunit): located in, IDA PMID:7593293
- act20 (hypothetical protein): is active in, IDA PMID:7593293
- act9 (hypothetical protein): is active in, IDA PMID:7593293
- act1 (hypothetical protein): is active in, IDA PMID:7593293
- DDB_G0291191 (cysteine protease): located in, IDA PMID:7593293
- act13 (hypothetical protein): is active in, IDA PMID:7593293
- act21 (hypothetical protein): is active in, IDA PMID:7593293
- rab7B (Rab GTPase): located in, IEA
- dhcA (cytoplasmic dynein heavy chain): located in, IDA PMID:15186508
- vatD-2 (vacuolar ATPase subunit DVA41): located in, IDA PMID:7593293
- act5 (hypothetical protein): is active in, IDA PMID:7593293
- vatA (vacuolar H+-ATPase A subunit): located in, IDA PMID:7593293
- act19 (hypothetical protein): is active in, IDA PMID:7593293
- act6 (hypothetical protein): is active in, IDA PMID:7593293
- act11 (hypothetical protein): is active in, IDA PMID:7593293
- act4 (hypothetical protein): is active in, IDA PMID:7593293
- snfA (AMP-activated protein kinase alpha subunit): located in, IDA PMID:31680241
- rab7A (Rab GTPase): part of, IDA PMID:7593293
- act16 (hypothetical protein): is active in, IDA PMID:7593293
- mtaA (XMAP215 family protein): located in, IDA PMID:15186508
- vatD-1 (vacuolar ATPase subunit DVA41): located in, IDA PMID:7593293
- cadA (calcium-dependent cell adhesion molecule-1): located in, IDA PMID:7593293
- act15 (hypothetical protein): is active in, IDA PMID:7593293
- act14 (hypothetical protein): is active in, IDA PMID:7593293
- act7 (hypothetical protein): is active in, IDA PMID:7593293
- vatB (vacuolar H+ ATPase B subunit): located in, IDA PMID:7593293
- act8 (hypothetical protein): is active in, IDA PMID:7593293
- cln3 (Batten's disease protein Cln3 family protein): located in, IDA PMID:25330233
- act2 (hypothetical protein): is active in, IDA PMID:7593293
- act12 (hypothetical protein): is active in, IDA PMID:7593293

Genes annotated directly: is active in, IBA (12):
- DDB_G0271844 (Phox domain-containing protein)
- DDB_G0272038 (vacuolar sorting protein 9 domain-containing protein)
- DDB_G0276007 (Rab GTPase)
- DDB_G0279937 (hypothetical protein)
- DDB_G0280165 (vacuolar sorting protein 9 domain-containing protein)
- DDB_G0281353 (hypothetical protein)
- DDB_G0285073 (vacuolar sorting protein 9 domain-containing protein)
- DDB_G0289495 (vacuolar sorting protein 9 domain-containing protein)
- DDB_G0291115 (RasGTPase-activating protein)
- rab24 (Rab GTPase)
- rab5A (Rab GTPase)
- rab5B (Rab GTPase)
